# NONHSAG022006

Organism: Homo sapiens
Source: miEAA, NPInter mature

microRNAs (3):
hsa-miR-129-5p, hsa-miR-96-5p, hsa-miR-494-3p
